DisGeNET Gene-Disease Associations
Organism: Homo sapiens
Source: Harmonizome
Gene-disease associations sourced from curated repositories, GWAS catalogues, animal models and the scientific literature

Chromosome 10, Monosomy 10P: CELF2, DERL3, GATA3, SYVN1
Toe Extensor Amyotrophy: MYH7
  Atrophy of the extensor digitorum longus muscles, which mediate extension of the toes. (Human Phenotype Ontology, HP_0011916)
Wolly Hair: KRT25, KRT74, LIPH, LPAR6, RB1
Stimulant Abuse: ACACA, BMS1, CDH13
Congenital Obstruction Of Bladder Neck: BNC2
Congenital Hypopigmentation: TYR
Drug-Induced Paranoid State: CDK1, COMT, DBH, PER1, PER2
Lethal Tight Skin Contracture Syndrome (Disorder): FST, LMNA, SLC27A4, ZMPSTE24
Retinal Fibrosis: CCN2, CNTF, TGFB2
  invasion of fibrous connective tissue into the retina, often resulting from inflammation or injury (Mammalian Phenotype Ontology, MP_0006186)
Polg Mutation: MT-ATP6, OPA1, POLG
Lung Abscess: CD274, SMUG1
Multifocal Choroiditis: CFH, IL10, PLXNA2, TNF
Pituitary Tumor 3, Growth Hormone-Secreting, Somatic: GNAS
Fetal Lung Adenocarcinoma: DICER1, TP53
Tooth Infection: LGALS3
Primary Combined Hyperlipidemia: CETP
Otodental Dysplasia: FGF3
Pelvic Girdle Muscle Atrophy: ANO5, SGCB, TRIM32, VCP
  Muscular atrophy affecting the muscles that attach to the pelvic girdle (the gluteal muscles, the lateral rotators, adductor magnus, adductor brevis, adductor longus, pectineus, and gracilis muscles). (Human Phenotype Ontology, HP_0008988)
Lung Adenocarcinoma Recurrent: CD274, EGFR
Heterozygous Factor V Leiden Mutation: F2, F5, LPA, MTHFR, PC, PROC
Antral Gastritis: BCL2, CXCL8, S100A8
Pigeon Breeder'S Lung: EBF3, FOXP3, SMAD3, TIMP3, TNF
Acute Mastitis: SCD
Ovarian Thecoma: DICER1, FOXL2, SLC2A5, SMUG1
Adenoviral Hepatitis: FAS, FASLG
Thoracic Outlet Syndrome: FOXO3, RPTOR
  A vascular disease that is characterized by compression at the superior thoracic outlet[1] resulting from excess pressure placed on a neurovascular bundle passing between the anterior scalene and middle scalene muscles. (Human Disease Ontology, DOID_3103)
Sarcoma Of Liver: ABCB1, TBC1D9
Mitral Valve Prolapse: DCHS1
  A mitral valve disease where one or both of the cusps of the mitral valve bulge or collapse backward in the left atrium during systole. (Human Disease Ontology, DOID_988)
Bothnia Retinal Dystrophy: RLBP1
  OMIM mapping confirmed by DO. [SN]. (Human Disease Ontology, DOID_0050683)
Congenital Symmetrical Palmoplantar Keratosis: SLURP1
